GO term: Sin3-type complex
Species: Bos taurus
Database: Gene Ontology annotations
Description: Any of a number of evolutionarily conserved histone deacetylase complexes (HDACs) containing a core consisting of a paired amphipathic helix motif protein (e.g. Sin3p in S. cerevisiae, Pst1 in S. pombe or Sin3A in mammals) at least one class I histone deacetylase (e.g. Rpd3p in S. cerevisiae, Clr6 in S. pombe, or HDAC1 and HDAC2 in mammals), and at least one WD40 repeat protein (e.g. Ume1p in S. cerevisiae, Prw1 in S. pombe, or RbAp46 and RbAp48 in mammals). These complexes also contain a variable number of other proteins that direct histone binding, DNA binding, or add other functionality to the complex.
Identifier: GO:0070822
Parent terms: is a histone deacetylase complex; part of nuclear chromosome; part of chromatin
Aspect: cellular component
Evidence codes: IBA biological aspect of ancestor; IEA electronic annotation

Genes annotated directly (5):
- HDAC2 (histone deacetylase 2): part of, IEA
- PHF12 (PHD finger protein 12): part of, IBA; IEA
- SUDS3 (SDS3 homolog, SIN3A corepressor complex component): part of, IBA; IEA
- SIN3A (SIN3 transcription regulator family member A): part of, IBA; IEA
- HDAC1 (histone deacetylase 1): part of, IEA

Genes annotated directly: part of, IBA (6):
- BRMS1 (BRMS1 transcriptional repressor and anoikis regulator)
- BRMS1L (BRMS1 like transcriptional repressor)
- ING1 (inhibitor of growth family member 1)
- ING2 (inhibitor of growth family member 2)
- LOC101906569 (breast cancer metastasis-suppressor 1-like protein)
- SIN3B (SIN3 transcription regulator family member B)
